Gene set: ZNF549 human tf ARCHS4 coexpression
Species: Homo sapiens
Database: Enrichr library ARCHS4 TFs Coexp
Set type: genes whose expression correlates most with the named gene across public RNA-seq samples
Resource: http://amp.pharm.mssm.edu/archs4

Genes (299):
SRGAP3 GABPB1 ZNF649 ZNF677 LHFPL5 NPFFR1 ZNF684 RP11-74M13.4 ACOT11 DELEC1 FAM228B AC156455.2 INO80C NOS2P3 SLFN12L ZNF891 AKR1B15 RP11-177B4.1 ZNF542P ZNF670-ZNF695 ASPA RP5-1000K24.2 SHISA9 ZNF37BP XRCC2
ZGRF1 CCDC171 MED17 ZNF625-ZNF20 AMD1P4 CCDC169 SFXN2 TERB1 TPTE2P2 CNKSR3 GLIPR1L2 RASEF ZC3H11D AC008072.1 CFL1P1 SLC25A16 SLC9A4 ZNF844 RP4-701O16.5 C2orf92 CCDC125 EFCAB3 ACTR3B HLA-L ZNF268
OR7E94P RP11-252A24.2 RP11-536C10.3 CCT6B AL023806.1 PTGES3L NPAP1 FOXL2NB GADL1 C1orf167 WDPCP FAM241A TMC2 BBIP1 TFB1M TLCD2 AP000857.2 PKD1L2 CROCCP3 EFCAB6 BCL2L14 GTF2IP7 ALG11 RP11-453N18.1 AC073065.3
ZNF347 GYG2P1 RO60 AP006285.1 RP11-455G16.1 CRYBB2P1 ERVW-1 ZNF264 RP11-153M7.3 TMEM212 ABRAXAS1 CYSLTR1 RP11-646I6.3 C5AR2 GLB1L3 PCBD2 NXNL2 WTIP C2orf81 ZNF713 ZNF519 ZNF432 OLA1P3 NUGGC TMEM266
USP8 ZBTB25 XKR9 RSPRY1 KIAA1328 ZNF333 ADAMTSL3 TMEM95 ZNHIT3 ZNF850 TBC1D32 FER1L5 RP11-586D19.1 ABCA9 ASTN2 ZNF426 MYLK3 TIGD1 DPY19L2P2 USHBP1 ZNF382 FAM221A PACRGL ZNF273 ZNF611
EFCAB5 ZNF26 UTS2B GTF2IRD2 ZNF556 RP11-561N12.2 CLN5 MRPS17P1 ZNF527 INTU ACTR3C ZNF321P MIPOL1 CCDC144A RRN3P1 F2RL3 S100PBP TCAF2 TTC34 ARHGAP28 FRK TSLIG3C CRPPA CTD-2542C24.2 ZNF562
AC083899.1 EPB41L4A MAPKAPK5 IZUMO2 ZNF37A ZNF583 TMEM192 CCDC90B GSTO2 HTN1 TM2D3 HNRNPA1P54 RP11-58E21.1 TMEM213 RP11-386I23.1 DCDC1 GALR1 FBXO15 MDM4 GPR137C CTD-2554C21.2 KCNV1 GNRHR2 ADGRD2 ATXN3
TMEM116 AL365202.1 PAIP2 SLC35E3 SPATA6L SLC14A2 INPP5B KIAA2012 CA5A ASB3 LINC02898 MCF2L2 ZNF507 RP11-484L7.2 TSEN2 ZNF383 PCDHA9 MGAT4C ZNF431 C2CD3 RP1-274L7.4 CYP46A1 HELB PDE4C TEX35
ZNF99 COX18 ODF2L STK33 ZNF445 SULT1C5P HERC2P5 NANOG ZNF66 MBD5 DYNAP HERC2P4 FAM47E CHST12 RP11-10O17.1 CDKL5 PCSK7 ZNF667 MTRFR HCAR1 RPAP2 HTRA4 PARP15 INTS6 ZNF665
MORC4 CYB5R5 TRPV3 PDCD6IPP2 ZNF788P RP11-526A4.1 ZNF714 FSIP2 NOPCHAP1 IFT22 ZNF101 ZNF471 TMEM182 POU5F2 C4orf36 ZNF814 LRRC74B CFAP69 YWHAQP5 AC110926.4 AC074141.3 FBXO48 CCDC122 RP11-2I17.1 ZNF716
EIF3EP2 FTO ZNF8 HERC2P8 ZDHHC15 AP4S1 PCDHA4 RP11-307A17.2 FGF13 FBXW12 EPPIN HYKK BNIP3P18 AP006285.2 TPM3P9 TPH2 RP11-749H20.3 ZNF561 CTC-281F24.3 OAZ3 ZNF506 MPLKIP CFAP92 SLC33A1 RNFT2
RP11-308D16.2 FBXL20 PGBD4 ADAM32 RGPD5 ZNF766 POTEC ARL17B C12orf76 OR7D2 C12orf60 WDR89 LINC02210 KIR3DX1 PRR19 SRD5A1 ZNF626 IGFL4 LDHAL6CP RP11-9J18.1 GSG1 ZBTB8B KRTAP9-6 ZNF793
